GO term: positive regulation of BMP signaling pathway
Species: Xenopus laevis
Database: Gene Ontology annotations
Description: Any process that activates or increases the frequency, rate or extent of BMP signaling pathway activity.
Identifier: GO:0030513
Synonyms: positive regulation of BMP signalling pathway; positive regulation of bone morphogenetic protein signaling pathway; positive regulation of bone morphogenetic protein signalling pathway; up regulation of BMP signaling pathway; up-regulation of BMP signaling pathway; upregulation of BMP signaling pathway
Parent terms: is a regulation of BMP signaling pathway; is a positive regulation of transmembrane receptor protein serine/threonine kinase signaling pathway
Regulates: positively regulates BMP signaling pathway
Aspect: biological process
Evidence codes: IMP mutant phenotype; ISS sequence or structural similarity

Genes annotated directly (3):
- fbxl15.L (F-box and leucine-rich repeat protein 15 L homeolog): acts upstream of or within, ISS
- znf423.L (zinc finger protein 423 L homeolog): acts upstream of or within, ISS PMID:20547764
- elapor2.L (endosome-lysosome associated apoptosis and autophagy regulator family member 2 L homeolog): acts upstream of or within, IMP PMID:21177533
